Organism: Mus musculus
Source: Mouse Genome Informatics, Mammalian Phenotype annotations of single-gene genotypes

Genes whose perturbation gives this phenotype (3):
- Mmp24 (matrix metallopeptidase 24): Mmp24<tm1Otin>/Mmp24<tm1Otin> PMID:19805319
- Adora3 (adenosine A3 receptor): Adora3<tm1Jbsn>/Adora3<tm1Jbsn> PMID:12817015
- Stx3 (syntaxin 3): Stx3<Gt(EUCE320f12)1.2Hmgu>/Stx3<+> PMID:30563839

Further genes annotated to more specific terms (29):
- Fcgr3 (Fc receptor, IgG, low affinity III)
- Spred1 (sprouty protein with EVH-1 domain 1, related sequence)
- Gab2 (growth factor receptor bound protein 2-associated protein 2)
- Nf1 (neurofibromin 1)
- Rhoh (ras homolog family member H)
- Orai2 (ORAI calcium release-activated calcium modulator 2)
- Trib3 (tribbles pseudokinase 3)
- Col17a1 (collagen, type XVII, alpha 1)
- Coro1a (coronin, actin binding protein 1A)
- Milr1
- Inpp5d (inositol polyphosphate-5-phosphatase D)
- Ptprc (protein tyrosine phosphatase receptor type C)
- Pla2g4a (phospholipase A2, group IVA (cytosolic, calcium-dependent))
- Pla2g3 (phospholipase A2, group III)
- Stim1 (stromal interaction molecule 1)
- Kit (Kit proto-oncogene receptor tyrosine kinase)
- Mir142 (microRNA 142)
- Ndst2 (N-deacetylase/N-sulfotransferase (heparan glucosaminyl) 2)
- Dusp1 (dual specificity phosphatase 1)
- Pak1 (p21 (RAC1) activated kinase 1)
- Ormdl3 (ORM1-like 3 (S. cerevisiae))
- Stxbp2 (syntaxin binding protein 2)
- Ccr3 (C-C motif chemokine receptor 3)
- Lilrb4a (leukocyte immunoglobulin-like receptor, subfamily B, member 4A)
- Vamp8 (vesicle-associated membrane protein 8)
- Ptgdr (prostaglandin D receptor)
- Lat2 (linker for activation of T cells family, member 2)
- Ptgds (prostaglandin D2 synthase (brain))
- Mrgprb2 (MAS-related GPR, member B2)

Phenotype: abnormal mast cell degranulation
abnormalities in the exocytosis of secretory granules containing preformed mediators such as histamine, serotonin, and neutral proteases by a mast cell
Identifier: MP:0008763
Synonyms: abnormal mast cell granule exocytosis
Parent terms: is a abnormal mast cell physiology; is a abnormal exocytosis
Child terms with annotated genes: increased mast cell degranulation (14); decreased mast cell degranulation (18)
